Organism: Homo sapiens
Source: miEAA, miRPathDB GO Biological process mature

microRNAs (18):
- hsa-miR-29a-3p
- hsa-miR-27a-3p
- hsa-miR-4720-3p
- hsa-miR-202-3p
- hsa-miR-1-5p
- hsa-miR-206
- hsa-miR-556-5p
- hsa-miR-4262
- hsa-miR-4651
- hsa-miR-4782-3p
- hsa-miR-449a
- hsa-miR-608
- hsa-miR-4678
- hsa-miR-219a-5p
- hsa-miR-4804-3p
- hsa-miR-34c-5p
- hsa-miR-376c-3p
- hsa-miR-181d-5p

microRNA set: negative regulation of cell cycle arrest
